Disease: Anterior hypopituitarism
Species: Homo sapiens
Database: DisGeNET, all sources
UMLS: C4025821
Class: Disease or Syndrome

Score 0.1 to 0.3 (48):
- DCC (DCC netrin 1 receptor)
- DUSP6 (dual specificity phosphatase 6)
- EDA (ectodysplasin A)
- FGF8 (fibroblast growth factor 8)
- FGFR1 (fibroblast growth factor receptor 1)
- GLI3 (GLI family zinc finger 3)
- ANOS1 (anosmin 1)
- MT-ATP8 (mitochondrially encoded ATP synthase 8)
- MT-CO1 (mitochondrially encoded cytochrome c oxidase I)
- MT-CO2 (mitochondrially encoded cytochrome c oxidase II)
- MT-CO3 (mitochondrially encoded cytochrome c oxidase III)
- MT-ND1 (mitochondrially encoded NADH dehydrogenase 1)
- MT-ND4 (mitochondrially encoded NADH dehydrogenase 4)
- MT-ND5 (mitochondrially encoded NADH dehydrogenase 5)
- MT-ND6 (mitochondrially encoded NADH dehydrogenase 6)
- MT-TF (mitochondrially encoded tRNA phenylalanine)
- MT-TH (mitochondrially encoded tRNA histidine)
- MT-TL1 (mitochondrially encoded tRNA leucine 1 (UUA/G))
- MT-TQ (mitochondrially encoded tRNA glutamine)
- MT-TS1 (mitochondrially encoded tRNA serine 1 (UCN))
- MT-TS2 (mitochondrially encoded tRNA serine 2 (AGU/C))
- MT-TW (mitochondrially encoded tRNA tryptophan)
- SOX10 (SRY-box transcription factor 10)
- TACR3 (tachykinin receptor 3)
- AAAS (aladin WD repeat nucleoporin)
- HESX1 (HESX homeobox 1)
- FGF17 (fibroblast growth factor 17)
- AIP (AHR interacting HSP90 co-chaperone)
- HS6ST1 (heparan sulfate 6-O-sulfotransferase 1)
- SEMA3E (semaphorin 3E)
- SEMA3A (semaphorin 3A)
- FLRT3 (fibronectin leucine rich transmembrane protein 3)
- NSMF (NMDA receptor synaptonuclear signaling and neuronal migration factor)
- GMPPA (GDP-mannose pyrophosphorylase A)
- RRM2B (ribonucleotide reductase regulatory TP53 inducible subunit M2B)
- IL17RD (interleukin 17 receptor D)
- CHD7 (chromodomain helicase DNA binding protein 7)
- WDR11 (WD repeat domain 11)
- EDA2R (ectodysplasin A2 receptor)
- PROK2 (prokineticin 2)
- TRAPPC11 (trafficking protein particle complex subunit 11)
- SPRY4 (sprouty RTK signaling antagonist 4)
- GPR101 (G protein-coupled receptor 101)
- KISS1R (KISS1 receptor)
- PROKR2 (prokineticin receptor 2)
- B3GLCT (beta 3-glucosyltransferase)
- CCDC141 (coiled-coil domain containing 141)
- FEZF1 (FEZ family zinc finger 1)
